# IkappaB kinase activity

Organism: Mus musculus
Source: Gene Ontology annotations
Aspect: molecular function
Evidence codes: IDA direct assay; IEA electronic annotation; IMP mutant phenotype; ISO sequence orthology; ISS sequence or structural similarity

Catalysis of the reaction: ATP + IkappaB protein = ADP + IkappaB phosphoprotein.

Genes annotated directly (3):
- Chuk (conserved helix-loop-helix ubiquitous kinase): enables, IMP (part of canonical NF-kappaB signal transduction; has input Nfkbia; directly negatively regulates transcription regulator inhibitor activity) PMID:10346820; IMP (part of canonical NF-kappaB signal transduction; occurs in mammary gland) PMID:11747812; IDA (part of integrin-mediated signaling pathway; directly positively regulates JUN kinase activity) PMID:36812915; IEA; 2 more
- Ikbkb (inhibitor of kappaB kinase beta): contributes to, ISO | enables, IMP (part of canonical NF-kappaB signal transduction; has input Nfkbia; directly negatively regulates transcription regulator inhibitor activity) PMID:10229185; IDA (has input Nedd4l) PMID:18981174; IDA (part of integrin-mediated signaling pathway; directly positively regulates JUN kinase activity) PMID:36812915; IEA; 2 more
- Ikbke (inhibitor of kappaB kinase epsilon): enables, IDA PMID:10421793; IDA (has input Nfkbia; part of positive regulation of canonical NF-kappaB signal transduction) PMID:10421793; IEA; ISO

Complexes and other annotated entities (1):
- IkappaB kinase complex: enables, IDA PMID:20434986

Identifier: GO:0008384
Parent terms: is a protein serine/threonine kinase activity
